Disease: familial nephrotic syndrome
Species: Rattus norvegicus
Database: Alliance of Genome Resources disease annotations
Description: A nephrotic syndrome that has material basis in genetic mutations.
Identifier: DOID:2590
Synonyms: CNF; congenital nephrosis; congenital nephrotic syndrome; genetic nephrotic syndrome; hereditary nephrotic syndrome; hereditary nephrotic syndromes
Parent terms: is a monogenic disease; is a nephrotic syndrome
Child terms with annotated genes: nephrotic syndrome type 26 (1); nephrotic syndrome type 24 (1); nephrotic syndrome type 20 (4); RENI syndrome (1); nephrotic syndrome type 15 (1); nephrotic syndrome type 16 (1); nephrotic syndrome type 2 (6); nephrotic syndrome type 13 (1); nephrotic syndrome type 3 (1); nephrotic syndrome type 4 (1); nephrotic syndrome type 6 (1); nephrotic syndrome type 11 (1); nephrotic syndrome type 10 (1); nephrotic syndrome type 12 (1); nephrotic syndrome type 7 (1); nephrotic syndrome type 8 (1); nephrotic syndrome type 1 (2); nephrotic syndrome type 9 (2); nephrotic syndrome type 17 (1); nephrotic syndrome type 18 (1); nephrotic syndrome type 19 (1); nephrotic syndrome type 23 (1); nephrotic syndrome type 21 (1); nephrotic syndrome type 22 (2); Congenital Nephrotic Syndrome with or without Ocular Abnormalities (1)
Evidence codes: IEA electronic annotation

Associated genes (2):
- Kat2b (lysine acetyltransferase 2B): implicated via orthology, IEA based on Gcn5 (Dme)
- Kat2a (lysine acetyltransferase 2A): implicated via orthology, IEA based on Gcn5 (Dme)

Further genes annotated to more specific terms (35):
Anxa5, Arhgdia, Avil, C13h1orf226, Ccl11, Coq8a, Coq8b, Daam2, Dgke, Emp2, Kank2, Kirrel1, Lama5, Lamb2, Magi2, Nos1ap, Nphs1, Nphs2, Nr3c1, Nup107, Nup133, Nup160, Nup205, Nup85, Nup93,
Pla2g7, Plce1, Ptpro, Sgpl1, Tbc1d8, Tbc1d8b, Tbc1d9, Tbc1d9b, Trpc6, Wt1
